# regulation of Golgi inheritance (GO:0090170)

Organism: Mus musculus
Source: miEAA, GO Annotations indirect mature

microRNAs (16):
- mmu-miR-758-3p
- mmu-miR-181a-5p
- mmu-miR-466n-3p
- mmu-miR-669m-3p
- mmu-miR-467f
- mmu-miR-15a-5p
- mmu-miR-324-3p
- mmu-miR-466e-3p
- mmu-miR-466d-3p
- mmu-miR-136-5p
- mmu-miR-378a-3p
- mmu-miR-155-5p
- mmu-miR-297b-3p
- mmu-miR-466a-3p
- mmu-miR-340-5p
- mmu-miR-467g
